# telomere formation via telomerase

Organism: Bos taurus
Source: Gene Ontology annotations
Aspect: biological process
Evidence codes: IEA electronic annotation; ISS sequence or structural similarity

A cellular process that results in the formation of a telomere at a non-telomeric double-stranded DNA end that involves the activity of a telomerase enzyme.

Genes annotated directly (1):
- WRAP53 (WD repeat containing antisense to TP53): involved in, IEA; ISS

Identifier: GO:0032203
Parent terms: is a telomere assembly
